Organism: Homo sapiens
Source: Enrichr library PFOCR Pathways 2023
Set type: genes read from a pathway figure of a published paper
Resource: https://pfocr.wikipathways.org/

Genes (9):
- RBX1-PS
- CUL1 (cullin 1)
- C2 (complement C2)
- RBX1 (ring-box 1)
- DRD1 (dopamine receptor D1)
- ADK (adenosine kinase)
- AGO4 (argonaute RISC component 4)
- PPL (periplakin)
- SKP1 (S-phase kinase associated protein 1)

Gene set: PMC8062710 F4
Study: PMC8062710
